# PMC9941348-Table 1.DOCX-0-ATF4 Interacting Protein ATF4

Organism: Homo sapiens
Source: Enrichr library Rummagene transcription factors
Set type: gene sets mined from supplementary tables of open-access papers
Resource: https://rummagene.com/

Genes (37):
ABRAXAS2 ATF3 ATF4 CAVIN1 CAVIN2 CAVIN4 CEBPA CEBPB CEBPD CEBPE CEBPG CENPF CREBBP CREBZF DAPK3 DDIT3 DISC1 FOS FOSL1 GABBR1 GABBR2 ID2 JUN JUNB JUND
LUZP1 MAF MYOD1 NFE2L1 NFE2L2 POLR2C PSMC3IP SYNC TCF15 TCF4 TRIB3 TXLNG

Study: PMC9941348
